Gene list: hcfc1
Organism: Homo sapiens
Source: Harmonizome dataset GeneRIF Biological Term Annotations
Set type: biological term
Association: gene-biological term associations from literature-supported statements describing functions of genes
Measurement: association by literature curation
host cell factor C1. This gene is a member of the host cell factor family and encodes a protein with five Kelch repeats, a fibronectin-like motif, and six HCF repeats, each of which contains a highly specific cleavage signal. This nuclear coactivator is proteolytically cleaved at one of the six possible sites, resulting in the creation of an N-terminal chain and the corresponding C-terminal chain. The final form of this protein consists of noncovalently bound N- and C-terminal chains. The protein is involved in control of the cell cycle and transcriptional regulation during herpes simplex virus infection. Alternatively spliced variants which encode different protein isoforms have been described; however, not all variants have been fully characterized. [provided by RefSeq, Jul 2008] (NCBI Entrez Gene Database, 3054)

Genes (6):
YY1, SREBF1, THAP11, ZNF143, MMACHC, HCFC1
